Set: TP53BP1
Species: Homo sapiens
Database: Harmonizome dataset Pathway Commons Protein-Protein Interactions
Description: tumor protein p53 binding protein 1.  (NCBI Entrez Gene Database, 7158)
Link: http://www.ncbi.nlm.nih.gov/gene/7158
Set type: interacting protein
Association: protein-protein associations from low-throughput or high-throughput protein-protein interaction data
Measurement: association by data aggregation

Genes (692):
RBBP7, SNRPA1, DYNC2I1, PAICS, AURKA, KRT16, DEFA1, RPS20, WDR5, AP2A1, MAP1B, RUVBL1, RPL10A, PRKDC, HSPA8, RPL12, SMC2, DFFA, GNL3, KRT15, COPS4, PELO, RPS4X, NQO2, PSMC5,
MORC3, ACTB, STK3, GINS2, EML3, RPL7, CCNB1, KRT17, IDS, RRBP1, HSP90AA1, SUN2, FLNB, RPS6KA6, PIAS4, NONO, TUBA3C, PRKACA, RPL3, HNRNPA3, ILF2, TERF2, YWHAZ, NEK9, MYL12A,
RPL6, ANAPC4, HSP90AB1, DNAJC10, USP7, MARK4, HNRNPK, PAXIP1, CSNK2A1, CAT, PSMC3, ILF3, RPS10, NCOA3, UTRN, ANAPC2, MAP3K11, KRT19, TFG, EP300, PRKCSH, SIRT7, IKBKE, BRCC3, TUBB2A,
DLAT, GSN, KNSTRN, PSMD2, NUP50, CHEK1, APOB, NUP62, EIF3B, CAPZA1, RPL18A, GTF2I, PIGK, FAM199X, ASH2L, NUCLEOLIN, SRSF1, COPS5, RBBP6, FBXO22, NEDD8, PRKAG1, PSMC6, MDM2, CSE1L,
RPL11, GSK3B, IPO7, TNK1, SRP9, DCLRE1C, SMC1A, NAP1L1, CAMK1D, CCT6A, LAMB2, STRAP, DDX21, PLOD3, YBEY, GRB2, RPS12, KANK1, STRIP1, TNIK, SPAG9, PRKAA1, PSMC4, PSMA7, RPL17,
RPS28, PSMD8, CAMKK2, KANK2, HAT1, BRCA1, LRRK2, NUAK1, MYC, SACK1H, TP53I3, SPTBN1, EEF2, RPA2, GPHN, OLA1, MVP, NR3C1, NCOA6, PSMD4, SF3A1, COL8A1, RPL27A, KRT14, ACOX1,
MDC1, RPN2, ANAPC1, BMP2K, KDM6A, GSK3A, LARS1, EZR, TCP1, FANCD2, GOLGB1, THOC2, ZMYM2, RELA, TFDP1, EIF3L, CENPF, TP53, TUBA4A, AMBRA1, HSPA1B, KLB, DYNLRB1, PYCR3, KRT77,
ACTL6A, MET, RPL14, SIK2, HDAC2, POLR1A, HSPA9, PLK1, SNRNP200, FBXO38, LMNA, ASAH1, ANAPC10, ALDH3A2, PAGR1, NBN, MPO, AQR, TBK1, RPS6, AZI2, USP28, ALYREF, RPL4, KRT13,
KRT4, GCN1, CCDC8, NSUN2, ZBTB10, NAP1L4, KPNA1, RPS3, PSMA2, RPS6KA4, RPS7, AGGF1, MATR3, PSMD12, CTTNBP2NL, SF3B4, GEMIN4, ACACA, S100A8, ARG1, RPS21, DCLRE1A, PRKCA, CRB2, PSMB4,
TGM3, UIMC1, PRKAG2, RPS6KA3, SACK1D, ACTN4, FASN, RBMX, HNRNPAB, CDC23, KMT5A, KPNA3, PHB1, HSD17B4, HNRNPD, FLNA, KRT10, RFC2, TMED9, XRCC6, ACAA2, SNRPE, SMC3, RPS19, PRMT1,
PCNT, HNRNPL, SAFB, RBX1, RPS27, FLCN, KRT6B, RABGAP1, COLGALT1, MYH9, FAM120A, STRN4, PPM1G, DDX20, TUBA1B, RPS5, PRKAR2A, ULK3, DDR1, RAD50, RPN1, DDB1, HDAC6, KARS1, AURKB,
DSC1, ENO1, DSG1, CCT3, DDX5, STAT1, PPIA, MKI67, PPP2R1A, MTPAP, RPL8, CAPZB, UBA52, MARK1, DCAF7, PRPF19, TSPAN10, QARS, PDIA4, SPAG5, DHX9, S100A9, MCM6, UBC, NIP7,
SERPINB12, HNRNPM, PPL, RPS23, GAPDH, HNRNPU, RPL37A, TMPO, TSPYL4, PIGR, DYNLL1, ACR, RCOR1, HNRNPR, CKAP4, CUX1, PDPK1, SUMO3, HTATSF1, RPS13, TRIM28, LARP4B, EIF3D, CCT7, MLEC,
KRT7, PSMA4, STK33, EEA1, DDOST, RUVBL2, MAPK8, PRDX1, KRT18, MTA2, ANAPC16, DEK, EIF3C, PCMT1, GALNTL5, PABPC4, TRAF1, ATP5F1B, PDHB, MSH6, CREB3L2, EIF4G1, PSMD11, BAG2, RPL30,
ZMYM3, PRPF8, RPS8, ARB2A, ZNF609, SUMO2, HNRNPUL2, EIF1B, NUDT16L1, POLR1C, MAPK1, DARS1, KRT6A, SURF4, DYNC1LI2, SMC4, RPS26, CCT4, CDC5L, ELAVL1, BEND3, ARID3A, EED, RPL5, ZRANB2,
RPL23A, PSMC1, SF3B1, IFI16, SYNCRIP, RBBP5, CDK1, PSMD3, RPL7A, MRE11, DST, HNRNPA1, RAN, RAD18, GAK, LMNB1, PSMB1, TUBB, RPL35A, PNKP, PRPF6, NAT10, YWHAH, TMED10, RPL19,
MAPK14, UTY, AP2B1, TLK2, HMMR, AAMP, GLCCI1, RPL13A, RBBP4, PRPF4, YWHAE, BLM, RANGAP1, EFTUD2, ANXA1, CHEK2, SKP1, SIK3, EPRS1, NUDC, CDK2, CAVIN1, PTPN9, CLASP2, HDAC4,
DHRS7B, AIMP2, DNAJC13, CUL7, PPP2CA, IGF2BP1, SNRPD2, HACD3, HSPD1, DYNC1H1, H3C2, RPL10, MTREX, CHMP2A, ANAPC5, CAD, SMARCD1, PRKAB2, PRKAB1, STK25, NFKB1, MARS1, KTN1, RPS11, PABPC1,
RPSA, ECPAS, CIZ1, ARAP1, VRK1, FBXO30, SNRPB2, CALR, RPL15, RPS18, DHX15, STK4, ZMYM4, H2AX, ZNF326, H4C6, CDC37, PRKCD, FBXW8, HNRNPA2B1, RNF8, EGFR, PKN1, IFFO2, DCD,
ZNHIT1, NUMA1, MELK, PFKP, KDM1A, HDAC1, PTBP1, E2F1, PIM1, AP2M1, UBE2I, NPM1, HNRNPDL, DSP, CCT5, MOB4, EIF3G, GYS1, RPS2, STRN, PTK2B, SUMO1, IGF2BP3, HNRNPUL1, RPS3A,
RPS15A, EEF1D, ABCD3, CCT8, TMED2, EPPK1, CHLSN, FLG2, ACIN1, COPE, HMGB1, YBX1, EIF3A, AAK1, COPA, RPL13, CCNT1, PSMC2, PKM, EWSR1, CUL9, LGALS3BP, RARS1, RPL27, PLEC,
MARK2, DPF2, FUS, GRWD1, RCOR3, ATM, ATP2A2, HNRNPF, SMG7, MASTL, SERBP1, EXOSC10, SMG5, LYZ, ANXA2, MYBBP1A, YWHAQ, HSPA4, BAG6, SUB1, KRT78, TLK1, EEF1G, IQGAP1, NOP2,
UGGT1, SQSTM1, KRT1, AHNAK, KRT8, MDN1, CALCOCO2, NEK1, KRT73, RANBP1, SDHB, EIF3E, SPR, TANK, IARS1, RPA1, SFPQ, GOLGA2, PRKAA2, PSMD1, RPLP0, KPNB1, SMARCA4, RNF168, RPL18,
KMT2C, TTN, CLTC, XRCC5, TPR, CAMK2G, TP73, RPS6KA1, CACYBP, TNPO1, DNAJC7, MAPK3, RPL31, FER, MCPH1, KMT2B, PIP, HNRNPH1, SNRNP40, RPL23, KRT2, CDK3, SRPK1, PSMD13, RPS25,
CDC16, PPP2CB, CCT2, KRT5, SAFB2, KRT80, TNK2, PDCD10, RIF1, SF3B2, RPS29, ACOT8, TOPBP1, PKN2, DYNC2I2, RPS24, ANP32A, H1-1, TUBB4B, SNRPD3, KRT9, ARFGEF2, AGRN, TUBA1C, RANBP2,
SF3B3, GANAB, HSP90B1, ANAPC7, HSPH1, VCP, JUP, HRNR, TBKBP1, YWHAG, RPS16, CBX3, GPRC5A, CAPRIN1, HEBP1, HSPA5, DYNC1LI1, LIG4, XRN2, ATP5F1A, LTF, FLII, CDKN2A, STK10, SPTAN1,
BCAP31, EIF3F, COPB2, STRN3, CDC27, COPB1, STAU1, AIMP1, PUF60, HNRNPC, LARP1, PSMA6, LIMA1, HSPB1, CAMK2D, GEMIN5, NUP153, EIF3H, SGPL1, ALB, TRPS1, DYNLL2, TUBB3, SYK, SRP14,
UPF1, TDRD12, RACK1, PML, RPL22, MYL6, XPO1, DYNC1I2, EIF3I, RPL24, RPLP1, DLST, RPS14, MARK3, NUP107, RPS9, ITGB4
